# dilated cardiomyopathy downregulated

Organism: Homo sapiens
Source: miEAA, Published Diseases mature

microRNAs (132):
hsa-miR-767-5p, hsa-miR-214-5p, hsa-miR-496, hsa-miR-487b-3p, hsa-miR-485-5p, hsa-miR-101-5p, hsa-miR-548c-5p, hsa-miR-18a-5p, hsa-miR-633, hsa-miR-139-3p, hsa-miR-451a, hsa-miR-208b-3p, hsa-miR-216b-5p, hsa-miR-92a-3p, hsa-let-7c-5p, hsa-let-7g-3p, hsa-miR-521, hsa-miR-20b-5p, hsa-miR-32-5p, hsa-miR-144-5p, hsa-miR-561-3p, hsa-miR-1282, hsa-miR-219a-5p, hsa-miR-181c-5p, hsa-miR-588,
hsa-miR-136-5p, hsa-miR-140-3p, hsa-miR-571, hsa-miR-411-5p, hsa-miR-595, hsa-miR-513a-3p, hsa-miR-454-3p, hsa-miR-584-5p, hsa-let-7i-5p, hsa-miR-146b-3p, hsa-miR-604, hsa-miR-640, hsa-miR-448, hsa-miR-934, hsa-miR-34a-3p, hsa-miR-548l, hsa-miR-585-3p, hsa-miR-1294, hsa-miR-548d-3p, hsa-miR-1250-5p, hsa-miR-126-3p, hsa-miR-362-5p, hsa-miR-509-5p, hsa-miR-345-5p, hsa-miR-518a-3p,
hsa-miR-33a-5p, hsa-miR-581, hsa-miR-522-5p, hsa-miR-501-5p, hsa-miR-525-3p, hsa-miR-1238-3p, hsa-miR-520d-3p, hsa-miR-181a-3p, hsa-miR-516b-5p, hsa-miR-33b-5p, hsa-miR-450b-3p, hsa-miR-130a-5p, hsa-miR-96-5p, hsa-miR-432-3p, hsa-miR-1251-5p, hsa-miR-181b-5p, hsa-miR-26b-5p, hsa-miR-218-1-3p, hsa-miR-24-2-5p, hsa-miR-548p, hsa-miR-582-5p, hsa-miR-421, hsa-miR-497-3p, hsa-miR-380-5p, hsa-miR-549a-3p,
hsa-miR-31-3p, hsa-miR-607, hsa-miR-221-3p, hsa-miR-384, hsa-miR-18a-3p, hsa-miR-374a-5p, hsa-miR-106a-5p, hsa-miR-578, hsa-miR-1278, hsa-miR-1301-3p, hsa-miR-129-5p, hsa-miR-1302, hsa-miR-891b, hsa-miR-545-3p, hsa-miR-760, hsa-miR-324-5p, hsa-miR-598-3p, hsa-miR-105-5p, hsa-miR-302b-3p, hsa-miR-1247-5p, hsa-miR-1305, hsa-miR-374b-5p, hsa-miR-1272, hsa-miR-519d-3p, hsa-miR-93-5p,
hsa-miR-29b-2-5p, hsa-miR-1206, hsa-miR-606, hsa-miR-485-3p, hsa-miR-382-5p, hsa-miR-20a-5p, hsa-miR-554, hsa-miR-367-5p, hsa-miR-320a-3p, hsa-miR-558, hsa-miR-18b-5p, hsa-miR-144-3p, hsa-miR-122-5p, hsa-let-7f-2-3p, hsa-let-7a-5p, hsa-miR-1912-3p, hsa-miR-1324, hsa-miR-17-5p, hsa-miR-551b-3p, hsa-miR-301a-3p, hsa-miR-1296-5p, hsa-miR-508-5p, hsa-miR-660-5p, hsa-miR-644a, hsa-miR-222-3p,
hsa-miR-654-5p, hsa-miR-223-5p, hsa-miR-188-3p, hsa-miR-20a-3p, hsa-miR-409-5p, hsa-miR-597-5p, hsa-miR-1537-3p
